presynaptic membrane assembly (GO:0097105)
Drosophila melanogaster, FlyEnrichr library GO Biological Process GeneRIF

Set type: genes linked to the term through PubMed papers that mention both

Genes (13):
l(2)gl, Liprin-alpha, Nrx-1, pix, Rab2, Rab3, RhoGAP100F, scrib, syd, Ten-a, Ten-m, trio, tws
